Organism: Homo sapiens
Source: Harmonizome dataset DISEASES Text-mining Gene-Disease Association Evidence Scores
Set type: disease
Association: gene-disease associations from automated text-mining of biomedical literature
Measurement: association by text-mining

Genes (92):
- CAMP (cathelicidin antimicrobial peptide)
- PIK3C2A (phosphatidylinositol-4-phosphate 3-kinase catalytic subunit type 2 alpha)
- OMD (osteomodulin)
- THAP1 (THAP domain containing 1)
- CYP2D6 (cytochrome P450 family 2 subfamily D member 6 (gene/pseudogene))
- CYP2D7 (cytochrome P450 family 2 subfamily D member 7 (gene/pseudogene))
- DRD2 (dopamine receptor D2)
- MB (myoglobin)
- CAT (catalase)
- HTR1A (5-hydroxytryptamine receptor 1A)
- GCH1 (GTP cyclohydrolase 1)
- MECR (mitochondrial trans-2-enoyl-CoA reductase)
- TOR1A (torsin family 1 member A)
- TSR2 (TSR2 ribosome maturation factor)
- NHLRC1 (NHL repeat containing E3 ubiquitin protein ligase 1)
- DRD3 (dopamine receptor D3)
- SOD2 (superoxide dismutase 2)
- MYOM1 (myomesin 1)
- DRD5 (dopamine receptor D5)
- BCO1 (beta-carotene oxygenase 1)
- ZFYVE1 (zinc finger FYVE-type containing 1)
- LEO1 (LEO1 component of Paf1/RNA polymerase II complex)
- CDIP1 (cell death inducing p53 target 1)
- GNAL (G protein subunit alpha L)
- KEL (Kell metallo-endopeptidase (Kell blood group))
- GRIN3B (glutamate ionotropic receptor NMDA type subunit 3B)
- SON (SON DNA and RNA binding protein)
- RYR1 (ryanodine receptor 1)
- TSR1 (TSR1 ribosome maturation factor)
- GRIN3A (glutamate ionotropic receptor NMDA type subunit 3A)
- GRIN2B (glutamate ionotropic receptor NMDA type subunit 2B)
- HTR2C (5-hydroxytryptamine receptor 2C)
- GRIN2A (glutamate ionotropic receptor NMDA type subunit 2A)
- NDUFV2 (NADH:ubiquinone oxidoreductase core subunit V2)
- RFXANK (regulatory factor X associated ankyrin containing protein)
- AFG3L2 (AFG3 like matrix AAA peptidase subunit 2)
- EPRS1 (glutamyl-prolyl-tRNA synthetase 1)
- AADAT (aminoadipate aminotransferase)
- GRIN1 (glutamate ionotropic receptor NMDA type subunit 1)
- KYAT1 (kynurenine aminotransferase 1)
- RYR3 (ryanodine receptor 3)
- PNKD (PNKD metallo-beta-lactamase domain containing)
- CHRM1 (cholinergic receptor muscarinic 1)
- GSR (glutathione-disulfide reductase)
- COMT (catechol-O-methyltransferase)
- CYP1A2 (cytochrome P450 family 1 subfamily A member 2)
- DYNLRB1 (dynein light chain roadblock-type 1)
- HM13 (histocompatibility minor 13)
- MLC1 (modulator of VRAC current 1)
- PPP1R1B (protein phosphatase 1 regulatory inhibitor subunit 1B)
- TAF1 (TATA-box binding protein associated factor 1)
- ACHE (acetylcholinesterase (Yt blood group))
- AVP (arginine vasopressin)
- RGS2 (regulator of G protein signaling 2)
- MNT (MAX network transcriptional repressor)
- B4GALNT2 (beta-1,4-N-acetyl-galactosaminyltransferase 2 (SID blood group))
- CADM1 (cell adhesion molecule 1)
- ZNF77 (zinc finger protein 77)
- MRPL49 (mitochondrial ribosomal protein L49)
- HTN3 (histatin 3)
- BBS1 (Bardet-Biedl syndrome 1)
- PANK2 (pantothenate kinase 2)
- CP (ceruloplasmin)
- CLCN1 (chloride voltage-gated channel 1)
- DAND5 (DAN domain BMP antagonist family member 5)
- HTR2A (5-hydroxytryptamine receptor 2A)
- TOX (thymocyte selection associated high mobility group box)
- RDH11 (retinol dehydrogenase 11)
- SARS1 (seryl-tRNA synthetase 1)
- CNR1 (cannabinoid receptor 1)
- PER1 (period circadian regulator 1)
- OPRM1 (opioid receptor mu 1)
- PIK3CG (phosphatidylinositol-4,5-bisphosphate 3-kinase catalytic subunit gamma)
- SRCIN1 (SRC kinase signaling inhibitor 1)
- ANO1 (anoctamin 1)
- FBXO17 (F-box protein 17)
- BDNF (brain derived neurotrophic factor)
- PTS (6-pyruvoyltetrahydropterin synthase)
- LAMB2 (laminin subunit beta 2)
- BCHE (butyrylcholinesterase)
- DRD4 (dopamine receptor D4)
- THBD (thrombomodulin)
- MAOA (monoamine oxidase A)
- PER3 (period circadian regulator 3)
- NDUFA5 (NADH:ubiquinone oxidoreductase subunit A5)
- NDUFS4 (NADH:ubiquinone oxidoreductase subunit S4)
- SLC18A2 (solute carrier family 18 member A2)
- ID1 (inhibitor of DNA binding 1)
- PIDD1 (p53-induced death domain protein 1)
- PRL (prolactin)
- IDH2 (isocitrate dehydrogenase (NADP(+)) 2)
- MGP (matrix Gla protein)

Set: central nervous system hereditary degenerative disease
